Gene list: Paranasal Sinus And Nasal Cavity Cancer
Species: Homo sapiens
Database: Harmonizome dataset DisGeNET Gene-Disease Associations
Link: https://www.disgenet.org/browser/0/1/0/C1710095
Set type: disease
Association: gene-disease associations curated from genetic association studies
Measurement: genetic association by data aggregation from genome-wide association and other genetic association studies

Genes (8):
CCND1, CDKN2A, IDH1, IDH2, KIT, SMARCB1, SOX10, TP53
